protein-succinyllysine desuccinylase activity (GO:0036055)
Homo sapiens, miEAA, GO Annotations indirect mature

microRNAs (4):
- hsa-miR-335-5p
- hsa-miR-34a-5p
- hsa-miR-125b-5p
- hsa-miR-125a-5p
